Organism: Homo sapiens
Source: Harmonizome dataset DISEASES Text-mining Gene-Disease Association Evidence Scores
Set type: disease
Association: gene-disease associations from automated text-mining of biomedical literature
Measurement: association by text-mining

Genes (29):
- LAMP2 (lysosome associated membrane protein 2)
- GAA (alpha glucosidase)
- LAMP5 (lysosome associated membrane protein 5)
- LAMP1 (lysosome associated membrane protein 1)
- PRKAG2 (protein kinase AMP-activated non-catalytic subunit gamma 2)
- SLC17A5 (solute carrier family 17 member 5)
- LAMP3 (lysosome associated membrane protein 3)
- AMPD1 (adenosine monophosphate deaminase 1)
- SAR1A (secretion associated Ras related GTPase 1A)
- RAP2B (RAP2B, member of RAS oncogene family)
- RAB1B (RAB1B, member RAS oncogene family)
- ARF3 (ARF GTPase 3)
- DMD (dystrophin)
- NHLRC1 (NHL repeat containing E3 ubiquitin protein ligase 1)
- CASQ2 (calsequestrin 2)
- CASQ1 (calsequestrin 1)
- MCOLN1 (mucolipin TRP cation channel 1)
- GNE (glucosamine (UDP-N-acetyl)-2-epimerase/N-acetylmannosamine kinase)
- IDS (iduronate 2-sulfatase)
- RPGR (retinitis pigmentosa GTPase regulator)
- DNAH8 (dynein axonemal heavy chain 8)
- HSPA8 (heat shock protein family A (Hsp70) member 8)
- PLN (phospholamban)
- LAMA2 (laminin subunit alpha 2)
- GLA (galactosidase alpha)
- TPM1 (tropomyosin 1)
- PYGB (glycogen phosphorylase B)
- PYGL (glycogen phosphorylase L)
- PYGM (glycogen phosphorylase, muscle associated)

Set: danon disease
OMIM mapping confirmed by DO. [SN]. (Human Disease Ontology, DOID_0050437)
